GO term: cytoplasmic stress granule
Species: Macaca mulatta
Database: Gene Ontology annotations
Description: A dense aggregation in the cytosol composed of proteins and RNAs that appear when the cell is under stress.
Identifier: GO:0010494
Synonyms: cytoplasmic mRNP granule; stress granule
Parent terms: is a cytoplasmic ribonucleoprotein granule
Aspect: cellular component
Evidence codes: IBA biological aspect of ancestor; IEA electronic annotation

Genes annotated directly (11):
- HECA (hdc homolog, cell cycle regulator): is active in, IEA
- FXR1 (FMR1 autosomal homolog 1): is active in, IBA; IEA
- FXR2 (FMR1 autosomal homolog 2): is active in, IEA; IBA
- ZNFX1 (zinc finger NFX1-type containing 1): located in, IEA | is active in, IEA
- FMR1 (Fragile X messenger ribonucleoprotein 1): located in, IEA | is active in, IBA; IEA
- TRIM21 (tripartite motif containing 21): located in, IEA | is active in, IEA
- RBFOX1 (RNA binding fox-1 homolog 1): is active in, IEA
- G3BP1 (G3BP stress granule assembly factor 1): located in, IEA | is active in, IBA
- LARP4 (La ribonucleoprotein 4): is active in, IBA | colocalizes with, IEA
- IGF2BP2 (insulin like growth factor 2 mRNA binding protein 2): located in, IEA | is active in, IBA
- G3BP2 (G3BP stress granule assembly factor 2): located in, IEA | is active in, IBA

Genes annotated directly: located in, IEA (131):
A0A5F7Z7Q5 A0A5F7ZAL9 A0A5F7ZBQ7 A0A5F7ZCK5 A0A5F7ZCL5 A0A5F7ZCQ5 A0A5F7ZCV5 A0A5F7ZD40 A0A5F7ZE46 A0A5F7ZFH1 A0A5F7ZFX2 A0A5F7ZGK3 A0A5F7ZH51 A0A5F7ZIT5 A0A5F7ZJ30 A0A5F7ZJF3 A0A5F7ZJL8 A0A5F7ZKA6 A0A5F7ZKR3 A0A5F7ZMK5 A0A5F7ZN14 A0A5F7ZPB2 A0A5F7ZPV9 A0A5F7ZPW1 A0A5F7ZQ74
A0A5F7ZRE2 A0A5F7ZSE8 A0A5F7ZSL0 A0A5F7ZTN1 A0A5F7ZTN5 A0A5F7ZUY3 A0A5F7ZV33 A0A5F7ZWX8 A0A5F7ZX33 A0A5F7ZXV7 A0A5F7ZZL1 A0A5F8A0M7 A0A5F8A1V3 A0A5F8A293 A0A5F8A2C5 A0A5F8A2Y6 A0A5F8A3K4 A0A5F8A4J4 A0A5F8A4K7 A0A5F8A4L6 A0A5F8A558 A0A5F8A564 A0A5F8A5T6 A0A5F8A669 A0A5F8A688
A0A5F8A6A3 A0A5F8A6I0 A0A5F8A6X0 A0A5F8A7I8 A0A5F8A7U1 A0A5F8A9J6 A0A5F8A9S7 A0A5F8AA13 A0A5F8AA36 A0A5F8AAJ7 A0A5F8AAT9 A0A5F8AC30 A0A5F8ACK7 A0A5F8ACV0 A0A5F8ADK9 A0A5F8AEC6 A0A5F8AEP4 A0A5F8AF53 A0A5F8AFX7 A0A5F8AH20 A0A5F8AHF3 A0A5F8AHJ0 A0A5F8AHM0 A0A5F8AHM8 A0A5F8AHR8
A0A5F8AID0 A0A5F8AIF4 A0A5F8AJ13 A0A5F8ALX8 A0A5F8AM35 A0A5F8AMH6 A0A5F8AMU8 A0A5F8APP5 A0A5F8AQ09 A0A5F8AR38 A0A5F8AS79 A0A5F8ASN0 A0A5F8ASW7 A0A5F8ATX1 ANG C9orf72 CAPRIN1 CASC3 CSDE1 CTSG DAZAP2 DDX3X DHX36 DYRK3 EIF2S1
EIF3B EIF4E EIF4G1 ELAVL1 GIGYF2 GRB7 HABP4 HIPK2 KHSRP KPNB1 LSM14A MBNL1 MOV10 OGFOD1 PKP1 PQBP1 PRKAA2 PUM1 PUM2 RBPMS RBPMS2 RNF135 RPTOR TIA1 TIAL1
TRIM25 VCP YTHDF1 YTHDF2 YTHDF3 ZFP36

Genes annotated directly: is active in, IBA (12):
ATXN2, DDX25, LARP1B, LARP4B, LOC709576, PABPC1L, PABPC1L2B, PABPC4L, PABPC5, RC3H2, STAU1, STAU2

Genes annotated directly: is active in, IBA | located in, IEA (12):
IGF2BP3 IGF2BP1 ATXN2L ZFAND1 LARP1 DDX1 PABPC4 RC3H1 ROCK1 NUFIP2 PABPC1 DDX6
